Disease: Adrenal Cancer
Species: Homo sapiens
Database: DisGeNET, all sources
UMLS: C0750887
Class: Neoplastic Process

Score 0.3 or more (11):
CTNNB1, TP53, CDC42, CDKN2A, GNAS, GNRH1, GNRHR, PRKACA, PTGS2, RB1, TSHR

Score below 0.1, mostly text-mined (9):
CYP19A1 DHCR24 IGF2 INHA MEN1 POMC SOD2 TLR4 PCLAF
